GOCC_CHROMOSOME_TELOMERIC_REGION
Mus musculus, MSigDB 2026.2.Mm, GO cellular component

chromosome, telomeric region

Exact source: GO:0000781

Members (134):
Atrx Brca2 Wdr82 Pold1 Ppp1cc Tinf2 Lrif1 Nbn Hat1 Tfip11 Acd Pml Pot1a Fen1 Stn1 Hmbox1 Thoc5 Zfp524 Nsmce4a Smc6 Dna2 Thoc3 Thoc2l Sirt1 Nsmce1
Pinx1 Gatad2b Kash5 Xrcc5 Zscan4c Terf2ip Ppp1r10 Smchd1 Tnks2 Rad51 Rbbp4 Chek2 Terb2 Mre11a Terb1 Men1 Dhx36 Ezh2 H2ax Rad51ap1 Sun2 Tnks Zbtb48 Rad17 Rtel1
Orc4 Wrn Orc2 Eme2 Xrcc1 Mus81 Ppp1cb Thoc6 Ten1 Zscan4e Wrap53 Mta2 Zbtb10 Hdac2 Pif1 Chek1 Dot1l Kdm1a Thoc1 Alyreffm3 Trp53bp1 Wrnip1 Atm Thoc2 Atf7
Orc1 Setx Sirt6 Alyref H2bw2 Nlrp2 Terf1 Alyreffm1 Thoc7 Ppp1ca Chd4 Rnf8 Daxx Nabp1 Lrwd1 Zscan4b Sun1 Zscan4f Slx4 Recql4 Rbbp7 Ercc1 Xrcc4 Zfp827 Cbx5
Tert Rif1 Ercc4 Upf1 Gar1 Terf2 Spo11 Eid3 Ctc1 Cdk2 Smc5 Zscan4d Majin Cbx1 Nsmce3 Blm Nabp2 Rad51d Smg6 Pot1b Rad50 Polr2b Tep1 Hnrnpa2b1 Nsmce2
Ezh1 Tox4 Telo2 Spdya Fbxo47 Dmc1 Rpa2 Alyref2 Dclre1b
